# TPMT

Organism: Homo sapiens
Source: miEAA, miRTarBase mature

microRNAs (22):
hsa-miR-1297, hsa-miR-150-5p, hsa-miR-1976, hsa-miR-26a-5p, hsa-miR-26b-5p, hsa-miR-4279, hsa-miR-4438, hsa-miR-4465, hsa-miR-4722-3p, hsa-miR-5089-5p, hsa-miR-562, hsa-miR-5697, hsa-miR-619-5p, hsa-miR-6504-3p, hsa-miR-6506-5p, hsa-miR-6513-3p, hsa-miR-6727-3p, hsa-miR-6747-3p, hsa-miR-6778-3p, hsa-miR-6814-5p, hsa-miR-7151-3p, hsa-miR-8062
